Organism: Rattus norvegicus
Source: Alliance of Genome Resources disease annotations
Evidence codes: IEA electronic annotation

Associated genes (2):
- Fbn1 (fibrillin 1): implicated via orthology, IEA based on fbn1 (Dre)
- Prss56 (serine protease 56): implicated via orthology, IEA based on prss56 (Dre)

Further genes annotated to more specific terms (54):
- Adora2a (adenosine A2a receptor)
- Arr3 (arrestin 3)
- Bmp4 (bone morphogenetic protein 4)
- Cabp4 (calcium binding protein 4)
- Cacna1f (calcium voltage-gated channel subunit alpha1 F)
- Chn1 (chimerin 1)
- Col1a1 (collagen type I alpha 1 chain)
- Col2a1 (collagen type II alpha 1 chain)
- Colec11 (collectin sub-family member 11)
- Cpsf1 (cleavage and polyadenylation specific factor 1)
- Foxl2 (forkhead box L2)
- Gnat1 (G protein subunit alpha transducin 1)
- Gnb3 (G protein subunit beta 3)
- Gpr179 (G protein-coupled receptor 179)
- Grk1 (G protein-coupled receptor kinase 1)
- Grm6 (glutamate metabotropic receptor 6)
- Gucy2e (guanylate cyclase 2E)
- Gzf1 (GDNF-inducible zinc finger protein 1)
- Hgf (hepatocyte growth factor)
- Igf1 (insulin-like growth factor 1)
- Lama2 (laminin subunit alpha 2)
- Loxl3 (lysyl oxidase-like 3)
- Lrit3 (leucine-rich repeat, Ig-like and transmembrane domains 3)
- Lrp2 (LDL receptor related protein 2)
- Lrpap1 (LDL receptor related protein associated protein 1)
- Lum (lumican)
- Mafb (MAF bZIP transcription factor B)
- Mfrp (membrane frizzled-related protein)
- Mmp2 (matrix metallopeptidase 2)
- Myrf (myelin regulatory factor)
- Nog (noggin)
- Nyx (nyctalopin)
- P4ha2 (prolyl 4-hydroxylase subunit alpha 2)
- Parl (presenilin associated, rhomboid-like)
- Pax6 (paired box 6)
- Pde6b (phosphodiesterase 6B)
- Primpol (primase and DNA directed polymerase)
- Rasgrf1 (RAS protein-specific guanine nucleotide-releasing factor 1)
- Rho (rhodopsin)
- RT1-B (RT1 class II, locus B)
- RT1-Bb (RT1 class II, locus Bb)
- Sag (S-antigen visual arrestin)
- Sall4 (spalt-like transcription factor 4)
- Slc24a1 (solute carrier family 24 member 1)
- Slc39a5 (solute carrier family 39 member 5)
- Slitrk6 (SLIT and NTRK-like family, member 6)
- Trpm1 (transient receptor potential cation channel, subfamily M, member 1)
- Trpv3 (transient receptor potential cation channel, subfamily V, member 3)
- Tymp (thymidine phosphorylase)
- Vdr (vitamin D receptor)
- Vps13a (vacuolar protein sorting 13 homolog A)
- Vps13b (vacuolar protein sorting 13 homolog B)
- Vps13c (vacuolar protein sorting 13 homolog C)
- Zfp644 (zinc finger protein 644)

Disease: refractive error
Deviations from the average or standard indices of refraction of the eye through its dioptric or refractive apparatus.
Identifier: DOID:9835
Synonyms: ametropia; ametropias; refractive disorder; refractive disorders; refractive errors
Parent terms: is a eye disease
Child terms with annotated genes: myopia (46); hyperopia (9)
